Organism: Rattus norvegicus
Source: Alliance of Genome Resources disease annotations
Evidence codes: IEA electronic annotation

Associated genes (2):
- Afg3l1 (AFG3 (ATPase family gene 3)-like 1): implicated via orthology, IEA based on AFG3 (Sce), YTA12 (Sce)
- Afg3l2 (AFG3 like matrix AAA peptidase subunit 2): implicated via orthology, IEA based on AFG3 (Sce), AFG3L2 (Hsa), Afg3l2 (Mmu), YTA12 (Sce)

Disease: spinocerebellar ataxia 28
An autosomal dominant cerebellar ataxia that is characterized by progressive ataxia, dysarthria, hyperreflexia, ophthalmoparesis, nystagmus and ptosis, and has material basis in mutation in the AFG3L2 gene.
Identifier: DOID:0050977
Synonyms: SCA28; spinocerebellar ataxia type 28
Parent terms: is a autosomal dominant cerebellar ataxia
